Organism: Homo sapiens
Source: Enrichr library Rare Diseases GeneRIF Gene Lists
Set type: genes associated with a disease
Resource: https://www.ncbi.nlm.nih.gov/gene/about-generif

Genes (123):
- CARD11 (caspase recruitment domain family member 11)
- UNC13D (unc-13 homolog D)
- BHLHE40 (basic helix-loop-helix family member e40)
- IL2RA (interleukin 2 receptor subunit alpha)
- CD40LG (CD40 ligand)
- NFKB1 (nuclear factor kappa B subunit 1)
- CD1C (CD1c molecule)
- MSH5 (mutS homolog 5)
- KIR3DL1 (killer cell immunoglobulin like receptor, three Ig domains and long cytoplasmic tail 1)
- CD1B (CD1b molecule)
- IRF4 (interferon regulatory factor 4)
- PRKCZ (protein kinase C zeta)
- CD27 (CD27 molecule)
- HFE (homeostatic iron regulator)
- FCGR2A (Fc gamma receptor IIa)
- FOXP3 (forkhead box P3)
- CX3CR1 (C-X3-C motif chemokine receptor 1)
- VAV1 (vav guanine nucleotide exchange factor 1)
- CD46 (CD46 molecule)
- IL5 (interleukin 5)
- SNAP29 (synaptosome associated protein 29)
- FUS (FUS DNA/RNA binding protein)
- RAD50 (RAD50 double strand break repair protein)
- STAT3 (signal transducer and activator of transcription 3)
- IL4 (interleukin 4)
- IL2 (interleukin 2)
- APOBEC3H (apolipoprotein B mRNA editing enzyme catalytic subunit 3H)
- CD38 (CD38 molecule)
- TNFRSF13C (TNF receptor superfamily member 13C)
- PGM3 (phosphoglucomutase 3)
- BRCA1 (BRCA1 DNA repair associated)
- NLRP12 (NLR family pyrin domain containing 12)
- PLAU (plasminogen activator, urokinase)
- CCR5 (C-C motif chemokine receptor 5)
- CR2 (complement C3d receptor 2)
- DPP4 (dipeptidyl peptidase 4)
- IKZF1 (IKAROS family zinc finger 1)
- HLA-A (major histocompatibility complex, class I, A)
- CD14 (CD14 molecule)
- RAB27A (RAB27A, member RAS oncogene family)
- SBDS (SBDS ribosome maturation factor)
- RMRP (RNA component of mitochondrial RNA processing endoribonuclease)
- ITGA4 (integrin subunit alpha 4)
- TGFBR1 (transforming growth factor beta receptor 1)
- HELLS (helicase, lymphoid specific)
- IL2RG (interleukin 2 receptor subunit gamma)
- TNFSF13B (TNF superfamily member 13b)
- AIRE (autoimmune regulator)
- XIAP (X-linked inhibitor of apoptosis)
- TGFB1 (transforming growth factor beta 1)
- BTK (Bruton tyrosine kinase)
- HLA-DRB1 (major histocompatibility complex, class II, DR beta 1)
- IL21 (interleukin 21)
- CXCR4 (C-X-C motif chemokine receptor 4)
- CD86 (CD86 molecule)
- IL1R1 (interleukin 1 receptor type 1)
- TNF (tumor necrosis factor)
- CD24 (CD24 molecule)
- HLA-DQB1 (major histocompatibility complex, class II, DQ beta 1)
- NOD2 (nucleotide binding oligomerization domain containing 2)
- CLEC16A (C-type lectin domain containing 16A)
- CD19 (CD19 molecule)
- NEIL1 (nei like DNA glycosylase 1)
- FCN2 (ficolin 2)
- DOCK8 (dedicator of cytokinesis 8)
- TLR7 (toll like receptor 7)
- IFNK (interferon kappa)
- BCL2 (BCL2 apoptosis regulator)
- POU2AF1 (POU class 2 homeobox associating factor 1)
- TLR8 (toll like receptor 8)
- CTLA4 (cytotoxic T-lymphocyte associated protein 4)
- TLR9 (toll like receptor 9)
- CD180 (CD180 molecule)
- LRBA (LPS responsive beige-like anchor protein)
- IL1RN (interleukin 1 receptor antagonist)
- SH2D1A (SH2 domain containing 1A)
- TNFSF13 (TNF superfamily member 13)
- HLA-B (major histocompatibility complex, class I, B)
- IL1A (interleukin 1 alpha)
- CX3CL1 (C-X3-C motif chemokine ligand 1)
- TNFRSF1B (TNF receptor superfamily member 1B)
- PLCG2 (phospholipase C gamma 2)
- SERPINA1 (serpin family A member 1)
- CDCA7 (cell division cycle associated 7)
- SWAP70 (switching B cell complex subunit SWAP70)
- MS4A1 (membrane spanning 4-domains A1)
- BLK (BLK proto-oncogene, Src family tyrosine kinase)
- GZMB (granzyme B)
- FCGRT (Fc gamma receptor and transporter)
- IFNA1 (interferon alpha 1)
- STXBP2 (syntaxin binding protein 2)
- IL10 (interleukin 10)
- PIK3CD (phosphatidylinositol-4,5-bisphosphate 3-kinase catalytic subunit delta)
- REG3A (regenerating family member 3 alpha)
- MBL2 (mannose binding lectin 2)
- IL6 (interleukin 6)
- IL1B (interleukin 1 beta)
- CD34 (CD34 molecule)
- RAC2 (Rac family small GTPase 2)
- TNFRSF8 (TNF receptor superfamily member 8)
- IL12A (interleukin 12A)
- IFNG (interferon gamma)
- PRKCD (protein kinase C delta)
- TNFRSF18 (TNF receptor superfamily member 18)
- LEP (leptin)
- PRKAR1A (protein kinase cAMP-dependent type I regulatory subunit alpha)
- CD1A (CD1a molecule)
- TNFRSF13B (TNF receptor superfamily member 13B)
- RAG1 (recombination activating 1)
- ITGAM (integrin subunit alpha M)
- TGFBR2 (transforming growth factor beta receptor 2)
- CD70 (CD70 molecule)
- JAK3 (Janus kinase 3)
- AICDA (activation induced cytidine deaminase)
- IL7 (interleukin 7)
- CHIT1 (chitinase 1)
- TP53 (tumor protein p53)
- NFKB2 (nuclear factor kappa B subunit 2)
- CXCL16 (C-X-C motif chemokine ligand 16)
- IRF2BP2 (interferon regulatory factor 2 binding protein 2)
- S1PR1 (sphingosine-1-phosphate receptor 1)
- ICOS (inducible T cell costimulator)
- ADA2 (adenosine deaminase 2)

Gene list: Common variable immunodeficiency
